Classical monocyte, Bronchial vessel
Homo sapiens, CellMarker 2.0

Cell Ontology: CL:0000860
Papers: A molecular cell atlas of the human lung from single-cell RNA sequencing. Nature 2020 (PMID 33208946)
Tissue: Bronchial vessel
Condition: normal

Marker genes (2):
- S100A8 (S100 calcium binding protein A8): experiment (PMID 33208946)
- CD14 (CD14 molecule): experiment (PMID 33208946)
